Organism: Pseudomonas aeruginosa PAO1
Source: Gene Ontology annotations
Aspect: molecular function
Evidence codes: IBA biological aspect of ancestor

Genes annotated directly (1):
- PA4863 (hypothetical protein): enables, IBA

GO term: acetyl-CoA binding
Binding to acetyl-CoA, an acyl-CoA having acetyl as its S-acetyl component.
Identifier: GO:1905502
Synonyms: acetyl-coenzyme A binding
Parent terms: is a acyl-CoA binding
